Mlxipl
Rattus norvegicus, miEAA, TransmiR Transcription factors precursor

microRNAs (65):
- rno-mir-3574
- rno-mir-494
- rno-mir-495
- rno-mir-3084a-2
- rno-mir-27a
- rno-mir-3562
- rno-mir-24-2
- rno-mir-22
- rno-mir-7a-1
- rno-mir-340-2
- rno-mir-326
- rno-mir-6215
- rno-mir-3558
- rno-mir-132
- rno-mir-1193
- rno-mir-92b
- rno-mir-664-2
- rno-mir-212
- rno-mir-425
- rno-mir-543
- rno-mir-3549
- rno-mir-6326
- rno-mir-210
- rno-mir-678
- rno-mir-376b
- rno-mir-339
- rno-mir-376c
- rno-mir-125b-2
- rno-let-7b
- rno-mir-2985
- rno-mir-628
- rno-mir-181d
- rno-mir-7578
- rno-mir-191a
- rno-mir-667
- rno-mir-3575
- rno-mir-3542-2
- rno-mir-181c
- rno-mir-3569
- rno-mir-3594
- rno-mir-23a
- rno-mir-6317-1
- rno-mir-709
- rno-mir-3541
- rno-mir-378a
- rno-mir-666
- rno-mir-6321
- rno-mir-141
- rno-mir-300
- rno-mir-879
- rno-let-7c-2
- rno-mir-340-1
- rno-mir-762
- rno-mir-3579
- rno-mir-6332
- rno-mir-3084a-4
- rno-mir-874
- rno-mir-679
- rno-mir-153
- rno-mir-6317-2
- rno-mir-200c
- rno-mir-374
- rno-mir-421
- rno-mir-376a
- rno-mir-107
